Kinase: EPHA6 (EPH receptor A6)
Species: Homo sapiens
Database: KEA3, STRING.bind library
Content: physical partners from STRING

Interacting proteins (36):
- EFNA3 (ephrin A3)
- EFNA4 (ephrin A4)
- HCK (HCK proto-oncogene, Src family tyrosine kinase)
- A1BG-AS1 (A1BG antisense RNA 1)
- LCK (LCK proto-oncogene, Src family tyrosine kinase)
- GRAP2 (GRB2 related adaptor protein 2)
- GRID2IP (Grid2 interacting protein)
- BLK (BLK proto-oncogene, Src family tyrosine kinase)
- CASK (calcium/calmodulin dependent serine protein kinase)
- BIRC6 (baculoviral IAP repeat containing 6)
- EPHA5 (EPH receptor A5)
- ADAM10 (ADAM metallopeptidase domain 10)
- FYN (FYN proto-oncogene, Src family tyrosine kinase)
- EPHA3 (EPH receptor A3)
- EFNA2 (ephrin A2)
- EFNA1 (ephrin A1)
- EFNB3 (ephrin B3)
- GRB2 (growth factor receptor bound protein 2)
- EPHA4 (EPH receptor A4)
- LNX1 (ligand of numb-protein X 1)
- IGDCC3 (immunoglobulin superfamily DCC subclass member 3)
- SGK3 (serum/glucocorticoid regulated kinase family member 3)
- EFNA5 (ephrin A5)
- EPHA7 (EPH receptor A7)
- GRAP (GRB2 related adaptor protein)
- MAGI3 (membrane associated guanylate kinase, WW and PDZ domain containing 3)
- SRC (SRC proto-oncogene, non-receptor tyrosine kinase)
- DLG5 (discs large MAGUK scaffold protein 5)
- YES1 (YES proto-oncogene 1, Src family tyrosine kinase)
- GRAPL (GRB2 related adaptor protein like)
- LYN (LYN proto-oncogene, Src family tyrosine kinase)
- EFNB2 (ephrin B2)
- FGR (FGR proto-oncogene, Src family tyrosine kinase)
- EFNB1 (ephrin B1)
- PDZD2 (PDZ domain containing 2)
- PATJ (PATJ crumbs cell polarity complex component)
